Curated Gene Ontology annotations of one organism
Evidence codes: EXP inferred from experiment

extracellular region (cellular component, GO:0005576)
- P0DXX3 (U-megalopygitoxin(8)-Mc8): located in, EXP PMID:37428925

Organism: Megalopyge crispata
